Glucose-6-phosphatase (G6PC)
Therapeutic Target Database, clinical trial target

Gene: G6PC
Synonyms: Glucose-6-phosphatase alpha; G6Pase-alpha; G6Pase; G6PT; G-6-Pase
Class: Phosphoric monoester hydrolase
EC number: EC 3.1.3.9
Function: Forms with the glucose-6-phosphate transporter (SLC37A4/G6PT) the complex responsible for glucose production through glycogenolysis and gluconeogenesis. Hence, it is the key enzyme in homeostatic regulation of blood glucose levels. Hydrolyzes glucose-6-phosphate to glucose in the endoplasmic reticulum.

Drugs by highest clinical status
Phase 1: DTX401
